Organism: Homo sapiens
Source: miEAA, miRTarBase mature

microRNAs (19):
hsa-miR-4422 hsa-miR-653-3p hsa-miR-3065-5p hsa-miR-196a-3p hsa-miR-378c hsa-miR-29b-3p hsa-miR-1909-5p hsa-miR-193b-3p hsa-miR-29a-3p hsa-miR-378a-3p hsa-miR-127-3p hsa-miR-26a-5p hsa-miR-98-5p hsa-miR-218-5p hsa-miR-29c-3p hsa-miR-4733-3p hsa-miR-6835-3p hsa-miR-331-3p hsa-miR-3128

microRNA set: SEC31A
